microRNA set: GO0006821 chloride transport
Species: Mus musculus
Database: miEAA, miRWalk GO mature

microRNAs (22):
- mmu-miR-425-5p
- mmu-miR-7b-5p
- mmu-miR-136-5p
- mmu-miR-9-5p
- mmu-miR-17-5p
- mmu-let-7b-5p
- mmu-miR-541-5p
- mmu-miR-190a-5p
- mmu-miR-324-3p
- mmu-miR-758-3p
- mmu-miR-19b-3p
- mmu-miR-301b-3p
- mmu-miR-24-3p
- mmu-miR-34b-5p
- mmu-miR-223-3p
- mmu-miR-26a-5p
- mmu-miR-181a-5p
- mmu-miR-15a-5p
- mmu-miR-30e-5p
- mmu-miR-149-5p
- mmu-miR-297a-5p
- mmu-miR-340-5p
